GO term: microtubule cytoskeleton
Species: Pseudomonas aeruginosa PAO1
Database: Gene Ontology annotations
Description: The part of the cytoskeleton (the internal framework of a cell) composed of microtubules and associated proteins.
Identifier: GO:0015630
Parent terms: is a cytoskeleton
Aspect: cellular component
Evidence codes: IBA biological aspect of ancestor

Genes annotated directly (1):
- PA2831 (hypothetical protein): is active in, IBA
